Oxidative stress responsive 1 (OXSR1)
Therapeutic Target Database, literature-reported target

Gene: OXSR1
Synonyms: Serine/threonine-protein kinase OSR1; Oxidative stress-responsive 1 protein; KIAA1101
EC number: EC 2.7.11.1
Function: Phosphorylates RELL1, RELL2 and RELT. Phosphorylates PAK1. Phosphorylates PLSCR1 in the presence of RELT.

Drugs by highest clinical status
Investigative: PMID24793884C74 (inhibitor)
